# PD175733

Organism: Homo sapiens
Source: Probes & Drugs

Targets (5):
- GSK3-BETA: biochemical pActivity 6.0
- GSK3A (glycogen synthase kinase 3 alpha): biochemical pActivity 6.0
- CDK5 (cyclin dependent kinase 5): biochemical pActivity 6.1
- DYRK1A (dual specificity tyrosine phosphorylation regulated kinase 1A): biochemical pActivity 7.3
- CDK5R1 (cyclin dependent kinase 5 regulatory subunit 1): biochemical pActivity 6.1
